occipital
Homo sapiens, Harmonizome dataset GeneRIF Biological Term Annotations

Set type: biological term
Association: gene-biological term associations from literature-supported statements describing functions of genes
Measurement: association by literature curation

Genes (17):
- LAMC3 (laminin subunit gamma 3)
- ATP7A (ATPase copper transporting alpha)
- APOE (apolipoprotein E)
- SLC39A6 (solute carrier family 39 member 6)
- SLC16A2 (solute carrier family 16 member 2)
- GFAP (glial fibrillary acidic protein)
- DCDC2 (doublecortin domain containing 2)
- HSPA12A (heat shock protein family A (Hsp70) member 12A)
- GAD1 (glutamate decarboxylase 1)
- GRIN2B (glutamate ionotropic receptor NMDA type subunit 2B)
- CSPP1 (centrosome and spindle pole associated protein 1)
- SLC6A4 (solute carrier family 6 member 4)
- FGFR3 (fibroblast growth factor receptor 3)
- HTR2A (5-hydroxytryptamine receptor 2A)
- POLG (DNA polymerase gamma, catalytic subunit)
- GAD2 (glutamate decarboxylase 2)
- FTO (FTO alpha-ketoglutarate dependent dioxygenase)
